Organism: Homo sapiens
Source: BloodGen3 blood transcription modules
Method: co-expression across 16 blood transcriptome conditions

Genes (16):
- DCAF4 (DDB1 and CUL4 associated factor 4)
- RPL23AP13
- TMEM50B (transmembrane protein 50B)
- CHCHD7 (coiled-coil-helix-coiled-coil-helix domain containing 7)
- PBX4 (PBX homeobox 4)
- SNORD68 (small nucleolar RNA, C/D box 68)
- SIRPG (signal regulatory protein gamma)
- CARMIL2 (capping protein regulator and myosin 1 linker 2)
- ZNF627 (zinc finger protein 627)
- GFOD3P (Gfo/Idh/MocA-like oxidoreductase domain containing 3, pseudogene)
- ZNF280C (zinc finger protein 280C)
- LOC137107
- CCDC28B (coiled-coil domain containing 28B)
- PNRC2 (proline rich nuclear receptor coactivator 2)
- NDUFAF4 (NADH:ubiquinone oxidoreductase complex assembly factor 4)
- PNOC (prepronociceptin)

Module: M15.120
Module aggregate: A2
